ICD10:N32
Homo sapiens, DISEASES (Jensen lab), knowledge channel; confidence from 1 to 5

Genes annotated directly (2):
- SLC3A1 (solute carrier family 3 member 1): confidence 5, MedlinePlus | confidence 4, UniProtKB-KW
- SLC7A9 (solute carrier family 7 member 9): confidence 5, MedlinePlus | confidence 4, UniProtKB-KW

Genes annotated directly: confidence 5, MedlinePlus (27):
CREBBP, RAF1, EP300, TP53, MDM2, CDKN1A, STAG2, KMT2D, ARID1A, ERBB2, ATM, ELF3, HRAS, CCNE1, FAT1, KMT2C, RAC1, KDM6A, PTEN, FGFR3, KMT2A, RHOB, CDKN2A, SPTAN1, KMT2B,
RB1, PIK3CA
